positive regulation of lipid kinase activity
Homo sapiens, Harmonizome dataset GO Biological Process Annotations

Any process that increases the frequency, rate or extent of lipid kinase activity, the catalysis of the transfer of a phosphate group, usually from ATP, to a simple or complex lipid. (Gene Ontology, GO_0090218)

Link: http://amigo.geneontology.org/amigo/term/GO:0090218
Set type: biological process
Association: gene-biological process associations from curated gene annotations
Measurement: association by literature curation

Genes (28):
- CCL19 (C-C motif chemokine ligand 19)
- IRS1 (insulin receptor substrate 1)
- KIT (KIT proto-oncogene, receptor tyrosine kinase)
- TGFB1 (transforming growth factor beta 1)
- LYN (LYN proto-oncogene, Src family tyrosine kinase)
- FGR (FGR proto-oncogene, Src family tyrosine kinase)
- PTK2B (protein tyrosine kinase 2 beta)
- RAC1 (Rac family small GTPase 1)
- VAV2 (vav guanine nucleotide exchange factor 2)
- PDGFB (platelet derived growth factor subunit B)
- PDGFRB (platelet derived growth factor receptor beta)
- PDGFRA (platelet derived growth factor receptor alpha)
- CCL21 (C-C motif chemokine ligand 21)
- PTK2 (protein tyrosine kinase 2)
- TEK (TEK receptor tyrosine kinase)
- AMBRA1 (autophagy and beclin 1 regulator 1)
- VAV3 (vav guanine nucleotide exchange factor 3)
- CD81 (CD81 molecule)
- SRC (SRC proto-oncogene, non-receptor tyrosine kinase)
- EEF1A2 (eukaryotic translation elongation factor 1 alpha 2)
- EPHA8 (EPH receptor A8)
- FLT1 (fms related receptor tyrosine kinase 1)
- NOD2 (nucleotide binding oligomerization domain containing 2)
- CDC42 (cell division cycle 42)
- CCR7 (C-C motif chemokine receptor 7)
- FGFR3 (fibroblast growth factor receptor 3)
- FLT3 (fms related receptor tyrosine kinase 3)
- FGF2 (fibroblast growth factor 2)
